Cell type: Interstitial fibroblast of proximal circular smooth muscle, prostate female
Species: Homo sapiens
Database: Human Reference Atlas ASCT+B tables
Located in: stromal cell of female urethra
Organ: prostate female

Gene markers (3):
- CCN2 (cellular communication network factor 2)
- PDGFRA (platelet derived growth factor receptor alpha)
- SERPINE2 (serpin family E member 2)
